# Tumor cells, Eye or Liver

Organism: Homo sapiens
Source: singleCellBase
Tissue: Eye or Liver

Markers, PMID 31980621 (3):
DCT MITF MLANA

Papers: Single-cell analysis reveals new evolutionary complexity in uveal melanoma
